Organism: Homo sapiens
Source: Harmonizome dataset GO Biological Process Annotations 2025
Set type: biological process
Association: gene-biological process associations from curated gene annotations
Measurement: association by literature curation

Genes (109):
- TINF2 (TERF1 interacting nuclear factor 2)
- WEE1 (WEE1 G2 checkpoint kinase)
- DHX36 (DEAH-box helicase 36)
- PNKP (polynucleotide kinase 3'-phosphatase)
- WRN (WRN RecQ like helicase)
- ATAD5 (ATPase family AAA domain containing 5)
- EGFR (epidermal growth factor receptor)
- TERF2 (telomeric repeat binding factor 2)
- FAF1 (Fas associated factor 1)
- RNF168 (ring finger protein 168)
- NEK2 (NIMA related kinase 2)
- SMOC2 (SPARC related modular calcium binding 2)
- DNA2 (DNA replication helicase/nuclease 2)
- AURKB (aurora kinase B)
- ATRX (ATRX chromatin remodeler)
- TRIM28 (tripartite motif containing 28)
- H2AX (H2A.X variant histone)
- TERF1 (telomeric repeat binding factor 1)
- MRE11 (MRE11 double strand break repair nuclease)
- KLF4 (KLF transcription factor 4)
- GLI2 (GLI family zinc finger 2)
- EYA1 (EYA transcriptional coactivator and phosphatase 1)
- SMCHD1 (structural maintenance of chromosomes flexible hinge domain containing 1)
- RTEL1 (regulator of telomere elongation helicase 1)
- BABAM2 (BRISC and BRCA1 A complex member 2)
- RPS3 (ribosomal protein S3)
- TMEM161A (transmembrane protein 161A)
- CDC25A (cell division cycle 25A)
- RNF8 (ring finger protein 8)
- UIMC1 (ubiquitin interaction motif containing 1)
- RUVBL1 (RuvB like AAA ATPase 1)
- ACTL6A (actin like 6A)
- RAD50 (RAD50 double strand break repair protein)
- ACTR5 (actin related protein 5)
- INO80B (INO80 complex subunit B)
- BRPF3 (bromodomain and PHD finger containing 3)
- MCRS1 (microspherule protein 1)
- BAZ1A (bromodomain adjacent to zinc finger domain 1A)
- TERF2IP (TERF2 interacting protein)
- GLI1 (GLI family zinc finger 1)
- PKIB (cAMP-dependent protein kinase inhibitor beta)
- POT1 (protection of telomeres 1)
- CTC1 (CST telomere replication complex component 1)
- BABAM1 (BRISC and BRCA1 A complex member 1)
- FGF13 (fibroblast growth factor 13)
- WRAP53 (WD repeat containing antisense to TP53)
- PDGFB (platelet derived growth factor subunit B)
- MAPKAPK5 (MAPK activated protein kinase 5)
- MAPK1 (mitogen-activated protein kinase 1)
- FGFR4 (fibroblast growth factor receptor 4)
- STN1 (STN1 subunit of CST complex)
- CCDC117 (coiled-coil domain containing 117)
- EREG (epiregulin)
- ERCC6 (ERCC excision repair 6, chromatin remodeling factor)
- SIRT6 (sirtuin 6)
- TFPT (TCF3 fusion partner)
- ACTR8 (actin related protein 8)
- YY1 (YY1 transcription factor)
- INO80D (INO80 complex subunit D)
- NVL (nuclear VCP like)
- RUVBL2 (RuvB like AAA ATPase 2)
- UCHL5 (ubiquitin C-terminal hydrolase L5)
- PDGFRB (platelet derived growth factor receptor beta)
- ARTN (artemin)
- RGCC (regulator of cell cycle)
- NPAS2 (neuronal PAS domain protein 2)
- MAP2K7 (mitogen-activated protein kinase kinase 7)
- NPM2 (nucleophosmin/nucleoplasmin 2)
- EYA2 (EYA transcriptional coactivator and phosphatase 2)
- FGF10 (fibroblast growth factor 10)
- INO80C (INO80 complex subunit C)
- ACD (ACD shelterin complex subunit and telomerase recruitment factor)
- SOS1 (SOS Ras/Rac guanine nucleotide exchange factor 1)
- SMARCA5 (SNF2 related chromatin remodeling ATPase 5)
- PTK6 (protein tyrosine kinase 6)
- KAT7 (lysine acetyltransferase 7)
- SLX4 (SLX4 structure-specific endonuclease subunit)
- CDK2 (cyclin dependent kinase 2)
- NEK7 (NIMA related kinase 7)
- INO80 (INO80 complex ATPase subunit)
- VEGFA (vascular endothelial growth factor A)
- DHX9 (DExH-box helicase 9)
- SIRT1 (sirtuin 1)
- MAPK15 (mitogen-activated protein kinase 15)
- CDT1 (chromatin licensing and DNA replication factor 1)
- CDKN1B (cyclin dependent kinase inhibitor 1B)
- MAP3K4 (mitogen-activated protein kinase kinase kinase 4)
- BRCC3 (BRCA1/BRCA2-containing complex subunit 3)
- MYC (MYC proto-oncogene, bHLH transcription factor)
- BRCA1 (BRCA1 DNA repair associated)
- EYA3 (EYA transcriptional coactivator and phosphatase 3)
- CEBPG (CCAAT enhancer binding protein gamma)
- ERCC8 (ERCC excision repair 8, CSA ubiquitin ligase complex subunit)
- PCNA (proliferating cell nuclear antigen)
- PML (PML nuclear body scaffold)
- EYA4 (EYA transcriptional coactivator and phosphatase 4)
- MAPK3 (mitogen-activated protein kinase 3)
- PRKD2 (protein kinase D2)
- NFRKB (nuclear factor related to kappaB binding protein)
- PPP1R10 (protein phosphatase 1 regulatory subunit 10)
- INO80E (INO80 complex subunit E)
- CDPF1 (cysteine rich DPF motif domain containing 1)
- ZCWPW1 (zinc finger CW-type and PWWP domain containing 1)
- ABRAXAS1 (abraxas 1, BRCA1 A complex subunit)
- TIGAR (TP53 induced glycolysis regulatory phosphatase)
- GNL3 (G protein nucleolar 3)
- ANKRD31 (ankyrin repeat domain 31)
- PRKCQ (protein kinase C theta)
- UBE2N (ubiquitin conjugating enzyme E2 N)

Gene set: positive regulation of DNA metabolic process
Any process that activates or increases the frequency, rate or extent of the chemical reactions and pathways involving DNA. (Gene Ontology, GO_0051054)
Link: http://amigo.geneontology.org/amigo/term/GO:0051054
